Organism: Mus musculus
Source: Gene Ontology annotations
Aspect: molecular function
Evidence codes: EXP inferred from experiment; IBA biological aspect of ancestor; IDA direct assay; IEA electronic annotation; IMP mutant phenotype; ISO sequence orthology; ISS sequence or structural similarity

Genes annotated directly (8):
- Aoc1 (amine oxidase, copper-containing 1): enables, IEA; ISO; IBA
- Aoc1l1 (amine oxidase copper containing 1-like 1): enables, IEA; IBA
- Aoc1l2 (amine oxidase copper containing 1-like 2): enables, IEA; IBA
- Aoc2 (amine oxidase copper containing 2): enables, IEA; IBA; ISO
- Aoc3 (amine oxidase, copper containing 3): enables, IDA PMID:14968297; IEA; ISS; ISO
- Maoa (monoamine oxidase A): enables, IDA PMID:23926250; IMP PMID:7792602; IEA; IBA; 1 more
- Maob (monoamine oxidase B): enables, EXP PMID:4156831; IEA; ISS; IBA; 1 more
- Vcam1 (vascular cell adhesion molecule 1): enables, ISO

Genes annotated directly: enables, IEA (4):
4930438A08Rik, Lao1, Aoc1l3, Il4i1

Further genes annotated to more specific terms (2):
- Ddo (D-aspartate oxidase)
- Dao (D-amino acid oxidase)

GO term: primary methylamine oxidase activity
Catalysis of the reaction: a primary methyl amine + H2O + O2 = an aldehyde + H2O2 + NH4+.
Identifier: GO:0008131
Synonyms: primary-amine:oxygen oxidoreductase (deaminating) activity
Parent terms: is a monoamine oxidase activity
Child terms with annotated genes: L-amino-acid oxidase activity (3); D-amino-acid oxidase activity (2)
